# ovarian mucinous neoplasm

Organism: Homo sapiens
Source: Harmonizome dataset DISEASES Text-mining Gene-Disease Association Evidence Scores
Set type: disease
Association: gene-disease associations from automated text-mining of biomedical literature
Measurement: association by text-mining

Genes (14):
OCIAD2 ZG16B U2AF1 KRT20 KRT7 CDX2 OCIAD1 SRSF2 FST MUC6 WT1 SYP MUC2 MUC5B
